Meningioma
Homo sapiens, Harmonizome dataset CTD Gene-Disease Associations

A central nervous system cancer that are manifested in the central nervous system and arise from the arachnoid cap cells of the arachnoid villi in the meninges. (Human Disease Ontology, DOID_3565)

Link: http://ctdbase.org/detail.go?type=disease&acc=MESH:D008579
Set type: disease
Association: gene-disease associations by manual literature curation
Measurement: association by literature curation

Genes (11):
- HES1 (hes family bHLH transcription factor 1)
- PTEN (phosphatase and tensin homolog)
- MLLT10 (MLLT10 histone lysine methyltransferase DOT1L cofactor)
- AKT1 (AKT serine/threonine kinase 1)
- NF2 (NF2, moesin-ezrin-radixin like (MERLIN) tumor suppressor)
- SMO (smoothened, frizzled class receptor)
- CSTB (cystatin B)
- ALAD (aminolevulinate dehydratase)
- CTSL (cathepsin L)
- PGR (progesterone receptor)
- CST3 (cystatin C)
